microRNA set: GO0030016 myofibril
Species: Rattus norvegicus
Database: miEAA, miRWalk GO mature

microRNAs (4):
- rno-miR-338-3p
- rno-miR-21-5p
- rno-miR-29c-3p
- rno-miR-293-5p
